GO term: melanocortin receptor activity
Species: Sus scrofa
Database: Gene Ontology annotations
Description: Combining with melanocortin to initiate a change in cell activity.
Identifier: GO:0004977
Parent terms: is a G protein-coupled peptide receptor activity
Child terms with annotated genes: corticotropin receptor activity (5); beta-endorphin receptor activity (1); melanocyte-stimulating hormone receptor activity (4)
Aspect: molecular function
Evidence codes: IBA biological aspect of ancestor; IEA electronic annotation

Genes annotated directly (1):
- MC5R (melanocortin 5 receptor): enables, IEA; IBA

Genes annotated directly: enables, IEA (4):
MC1R, MC2R, MC3R, MC4R

Further genes annotated to more specific terms (1):
- OPRM1 (opioid receptor mu 1)
